Organism: Homo sapiens
Source: Enrichr library BioPlex 2017
Set type: proteins that physically interact with the named protein or belong to its complex
Resource: http://bioplex.hms.harvard.edu/

Genes (17):
- CA14 (carbonic anhydrase 14)
- EIF2B1 (eukaryotic translation initiation factor 2B subunit alpha)
- EIF2B2 (eukaryotic translation initiation factor 2B subunit beta)
- EPHA1 (EPH receptor A1)
- FZD10 (frizzled class receptor 10)
- GPR183 (G protein-coupled receptor 183)
- GYPB (glycophorin B (MNS blood group))
- HACL2 (2-hydroxyacyl-CoA lyase 2)
- OPN3 (opsin 3)
- P2RX4 (purinergic receptor P2X 4)
- PACC1 (proton activated chloride channel 1)
- PTGER3 (prostaglandin E receptor 3)
- SIGLECL1 (SIGLEC family like 1)
- STX12 (syntaxin 12)
- SYT1 (synaptotagmin 1)
- UXS1 (UDP-glucuronate decarboxylase 1)
- VTI1B (vesicle transport through interaction with t-SNAREs 1B)

Set: EIF2B5
